GO term: negative regulation of double-strand break repair via single-strand annealing
Species: Drosophila melanogaster
Database: Gene Ontology annotations
Description: Any process that stops, prevents or reduces the frequency, rate or extent of double-strand break repair via single-strand annealing.
Identifier: GO:1901291
Synonyms: down regulation of double-strand break repair via single-strand annealing; down-regulation of double-strand break repair via single-strand annealing; downregulation of double-strand break repair via single-strand annealing
Parent terms: is a negative regulation of double-strand break repair
Regulates: negatively regulates double-strand break repair via single-strand annealing
Aspect: biological process
Evidence codes: IMP mutant phenotype

Genes annotated directly (1):
- Blm (Bloom syndrome helicase): involved in, IMP PMID:18978019
